Organism: Homo sapiens
Source: miEAA, NPInter precursor

microRNAs (2):
- hsa-mir-196a-2
- hsa-mir-122

microRNA set: NONHSAG048332
